Organism: Candida tropicalis MYA-3404
Source: Gene Ontology annotations
Aspect: molecular function
Evidence codes: IEA electronic annotation

Genes annotated directly: enables, IEA (4):
- PRX1 (thioredoxin peroxidase)
- CTRG_02226 (peroxiredoxin)
- CTRG_02243 (peroxiredoxin TSA1)
- DOT5 (thioredoxin peroxidase)

Further genes annotated to more specific terms (16):
CTRG_02366, CTRG_02427, CTRG_03459, CTRG_02948, CTRG_06027, CTRG_02946, CTRG_02947, GLR1, CAT1, CTRG_01132, SOD2, TRR1, CTRG_02980, CTRG_01656, GPX3, CTRG_02435

GO term: antioxidant activity
Inhibition of the reactions brought about by dioxygen (O2) or peroxides. Usually the antioxidant is effective because it can itself be more easily oxidized than the substance protected. The term is often applied to components that can trap free radicals, thereby breaking the chain reaction that normally leads to extensive biological damage.
Identifier: GO:0016209
Parent terms: is a molecular_function
Child terms with annotated genes: glutathione-disulfide reductase (NADPH) activity (1); peroxidase activity (11); superoxide dismutase activity (4); thioredoxin-disulfide reductase (NADPH) activity (1); sulfiredoxin activity (1)
